congenital stationary night blindness 2A
Drosophila melanogaster, Alliance of Genome Resources disease annotations

A congenital stationary night blindness that has material basis in mutation in the CACNA1F gene on chromosome Xp11.23.

Identifier: DOID:0110871
Synonyms: congenital stationary night blindness 2A, X-linked; congenital stationary night blindness, type 2; congenital stationary night blindness type 2A; CSNB2; CSNB2A; CSNB, incomplete, X-linked
Parent terms: is a congenital stationary night blindness; is a X-linked recessive disease
Evidence codes: IEA electronic annotation

Associated genes (1):
- Ca-alpha1D (Ca[2+]-channel protein alpha[[1]] subunit D): implicated via orthology, IEA based on CACNA1F (Hsa), Cacna1f (Mmu)
